GO term: Gemini of Cajal bodies
Species: Rattus norvegicus
Database: Gene Ontology annotations
Description: Nuclear bodies frequently found near or associated with Cajal bodies (also called coiled bodies or CBs). Gemini of coiled bodies, or 'gems', are similar in size and shape to CBs, and often indistinguishable under the microscope. Unlike CBs, gems do not contain small nuclear ribonucleoproteins (snRNPs); they contain a protein called survivor of motor neurons (SMN) whose function relates to snRNP biogenesis. Gems are believed to assist CBs in snRNP biogenesis, and to play a role in the etiology of spinal muscular atrophy (SMA).
Identifier: GO:0097504
Synonyms: Gemini of coiled bodies; Gems
Parent terms: is a nuclear body
Aspect: cellular component
Evidence codes: IBA biological aspect of ancestor; IDA direct assay; IEA electronic annotation; ISO sequence orthology; ISS sequence or structural similarity

Genes annotated directly (6):
- Gemin7l1 (gem (nuclear organelle) associated protein 7-like 1): located in, IEA
- Habp4 (hyaluronan binding protein 4): located in, ISS; IEA; ISO
- Gemin5 (gem (nuclear organelle) associated protein 5): located in, IEA
- Gemin2 (gem (nuclear organelle) associated protein 2): located in, ISS; IEA; ISO
- Smn1 (survival of motor neuron 1, telomeric): is active in, IBA | located in, IDA PMID:12397076; IEA; ISO
- Ddx20 (DEAD-box helicase 20): located in, IEA

Genes annotated directly: located in, IEA; ISO (4):
Gemin6, Gemin7, Npat, Zpr1
